Organism: Gallus gallus
Source: Gene Ontology annotations
Aspect: molecular function
Evidence codes: IBA biological aspect of ancestor; IEA electronic annotation

Genes annotated directly (4):
- GPR50: enables, IEA
- MTNR1A: enables, IEA
- MTNR1B: enables, IEA
- RORB: enables, IBA

GO term: melatonin receptor activity
Combining with melatonin, N-acetyl-5-methoxytryptamine, to initiate a change in cell activity. Melatonin is a neuroendocrine substance that stimulates the aggregation of melanosomes in melanophores, thus lightening the skin.
Identifier: GO:0008502
Parent terms: is a G protein-coupled receptor activity
